small vacuoles present in increased numbers during cellular hypotonic response
Schizosaccharomyces pombe, PomBase single-locus phenotype annotations

A cell phenotype observed in the vegetative growth phase of the life cycle in which a cell contains more, but smaller, vacuoles than normal during a cellular response to a hypotonic environment.

Identifier: FYPO:0002792
Synonyms: small vacuoles present in greater numbers during cellular hypotonic response; small vacuoles present in increased numbers during cellular hypotonic response during vegetative growth; small vacuoles present in increased numbers during hypotonic stress; vacuoles present in increased numbers, with decreased vacuole size, during cellular hypotonic response
Parent terms: is a small vacuoles present in increased numbers

Genes whose perturbation gives this phenotype (7):
- ypt7 (GTPase Ypt7): ypt7delta (deletion, microscopy) PMID:9443913; ypt7delta (deletion, microscopy) PMID:15300681
- ptc4 (mitochondrial serine/threonine protein phosphatase PP2C catalytic subunit Ptc4): ptc4delta (deletion, microscopy) PMID:10436019
- vps45 (vacuolar sorting protein Vps45): vps45delta (deletion, microscopy) PMID:17287531
- myo52 (myosin type V): myo52delta (deletion, microscopy) PMID:11509236
- pmk1 (MAP kinase Pmk1): pmk1delta (deletion, microscopy) PMID:9443913
- ccr1 (NADPH--hemoprotein reductase): ccr1delta (deletion, microscopy) PMID:32571823
- atm1 (ABC family Fe transporter Atm1): atm1delta (deletion, microscopy) PMID:16306692
